# autosomal dominant intellectual developmental disorder

Organism: Rattus norvegicus
Source: Alliance of Genome Resources disease annotations
Evidence codes: IEA electronic annotation

A intellectual disability characterized by an autosomal dominant inheritance pattern.

Associated genes (5):
- Auts2 (activator of transcription and developmental regulator AUTS2): implicated via orthology, IEA based on Auts2 (Mmu)
- Ppfia3 (PPFI scaffold protein A3): implicated via orthology, IEA based on PPFIA3 (Hsa)
- Ppp2r5c (protein phosphatase 2, regulatory subunit B', gamma): implicated via orthology, IEA based on PPP2R5C (Hsa)
- Zbtb18 (zinc finger and BTB domain containing 18): implicated via orthology, IEA based on Zbtb18 (Mmu)
- Mbd5 (methyl-CpG binding domain protein 5): implicated via orthology, IEA based on Mbd5 (Mmu)

Further genes annotated to more specific terms (138):
Adnp Ahdc1 Ap2m1 Arid1a Arid1b Arid2 Ash1l Atp2b1 Atxn7l3 Bicra Bptf Cacna1c Cacng2 Camk2a Camk2b Camk2g Cdh15 Cert1 Champ1 Chd1 Chd3 Chd4 Cic Cltc Ctcf
Ctcfl1 Ctnnb1 Cul3 Deaf1 Dhx30 Dhx9 Dip2b Dlg4 Dpf2 Dpp6 Dyrk1a Eef1a2 Epb41l1 Fbxo11 Fbxw7 Fem1b Frmd3 Frmd5 Gatad2b Gnb1 Gria1 Grin1 Grin2b H3c1 H3c10
H3c15 H3cl H3f3a H3f3a-ps9 H3f3b H3f3bl2 H3f3c Hivep2 Hnrnpc Ints6 Kansl1 Kansl1l Kat6a Kcnk3 Kcnq5 Kdm2b Kdm4b Kif1a Klhl20 Kmt2b Kmt5b Lman2l Lrrc7 Mark2 Med13
Mef2c Myt1l Naa15 Nfe2l2 Nus1 Pacs1 Phf10 Pip5k1c Pogz Ppp2r1a Ppp2r5d Psmc3 Psmc5 Pum1 Pura Rab11b Rac1 Rac2 Rfx7 Ring1 Rnf2 Rnu4-2 Rnu5b1 Set Setbp1
Setd1a Setd1b Setd2 Setd5 Setsip Sin3a Smarca4 Smarcb1 Smarcc1 Smarcc2 Smarcd1 Smarcd2 Smarcd3 Smarce1 Sox11 Sox4 Srrm2 Srsf1 Stag1 Supt16h Syngap1 Taf4 Tanc1 Tanc2 Tbl1xr1
Tlk2 Tnpo1 Tnpo2 Tra2b Trio Trip12 U2af2 Ubr5 Unc13a Ywhaz Yy1 Zfp292 Zmynd11

Identifier: DOID:0060307
Synonyms: autosomal dominant intellectual disability; autosomal dominant mental retardation; autosomal dominant non-syndromic intellectual disability; autosomal dominant non-syndromic mental retardation
Parent terms: is a autosomal dominant disease; is a intellectual disability
Child terms with annotated genes: Koolen de Vries syndrome (2); Bryant-Li-Bhoj neurodevelopmental syndrome (9); developmental delay, dysmorphic facies, and brain anomalies (1); autosomal dominant intellectual developmental disorder 57 (1); autosomal dominant intellectual developmental disorder 58 (2); autosomal dominant intellectual developmental disorder 59 (1); autosomal dominant intellectual developmental disorder 61 (1); autosomal dominant intellectual developmental disorder 62 (1); autosomal dominant intellectual developmental disorder 63 with macrocephaly (1); autosomal dominant intellectual developmental disorder 64 (1); autosomal dominant intellectual developmental disorder 65 (1); autosomal dominant intellectual developmental disorder 66 (1); autosomal dominant intellectual developmental disorder 67 (1); autosomal dominant intellectual developmental disorder 68 (1); autosomal dominant intellectual developmental disorder 69 (1); autosomal dominant intellectual developmental disorder 70 (1); autosomal dominant intellectual developmental disorder 71 with behavioral abnormalities (1); autosomal dominant intellectual developmental disorder 72 (1); autosomal dominant intellectual developmental disorder 73 (1); autosomal dominant intellectual developmental disorder 74 (1); autosomal dominant intellectual developmental disorder 75 (1); autosomal dominant intellectual developmental disorder type FRA12A (1); autosomal dominant intellectual developmental disorder 60 with seizures (1); intellectual developmental disorder with dysmorphic facies and behavioral abnormalities (1); neurodevelopmental disorder with or without autism or seizures (1); ReNU syndrome (1); neurodevelopmental disorder with speech delay, movement abnormalities, and seizures (1); intellectual developmental disorder with seizures and dysmorphic facies (1); autosomal dominant intellectual developmental disorder 1 (1); autosomal dominant intellectual developmental disorder 3 (1); autosomal dominant intellectual developmental disorder 5 (1); autosomal dominant intellectual developmental disorder 6 (1); autosomal dominant intellectual developmental disorder 7 (1); autosomal dominant neurodevelopmental disorder with or without hyperkinetic movements and seizures (1); NESCAV syndrome (1); autosomal dominant intellectual developmental disorder 10 (1); autosomal dominant intellectual developmental disorder 11 (1); Schuurs-Hoeijmakers syndrome (1); GAND syndrome (1); autosomal dominant intellectual developmental disorder 19 (1); neurodevelopmental disorder with hypotonia, stereotypic hand movements, and impaired language (1); autosomal dominant intellectual developmental disorder 21 (2); autosomal dominant intellectual developmental disorder 22 (1); autosomal dominant intellectual developmental disorder 23 (1); Vulto-van Silfout-de Vries syndrome (1); Xia-Gibbs syndrome (1); autosomal dominant intellectual developmental disorder 26 (1); Coffin-Siris syndrome 9 (1); Helsmoortel-Van Der Aa syndrome (1); autosomal dominant intellectual developmental disorder 29 (1); autosomal dominant intellectual developmental disorder 30 (1); autosomal dominant intellectual developmental disorder 31 (1); Arboleda-Tham syndrome (1); autosomal dominant intellectual developmental disorder 33 (1); autosomal dominant intellectual developmental disorder 34 (1); autosomal dominant intellectual developmental disorder 35 (1); autosomal dominant intellectual developmental disorder 36 (1); White-Sutton syndrome (1); autosomal dominant intellectual developmental disorder 38 (1); autosomal dominant intellectual developmental disorder 39 (1)
